Organism: Caenorhabditis elegans
Source: WormEnrichr library GO Biological Process 2018
Set type: genes annotated to a Gene Ontology biological process

Genes (9):
- egl-30 (Guanine nucleotide-binding protein subunit alpha)
- hlh-30 (Helix-loop-helix protein 30)
- dkf-1 (Serine/threonine-protein kinase dkf-1)
- hecw-1 (E3 ubiquitin-protein ligase hecw-1)
- pmk-1 (Mitogen-activated protein kinase pmk-1)
- kgb-1 (GLH-binding kinase 1)
- plc-1 (1-phosphatidylinositol 4,5-bisphosphate phosphodiesterase epsilon-1;Phosphoinositide phospholipase C)
- daf-16 (Forkhead box protein O)
- vhp-1 (Tyrosine-protein phosphatase vhp-1;protein-tyrosine-phosphatase)

Gene list: regulation of defense response to bacterium (GO:1900424)
